TG(20:3(5Z,8Z,11Z)/18:3(9Z,12Z,15Z)/20:3(5Z,8Z,11Z))
Homo sapiens, Harmonizome dataset HMDB Metabolites of Enzymes

Link: http://www.hmdb.ca/metabolites/HMDB51283
Set type: metabolite
Association: protein-metabolite associations by manual literature curation
Measurement: association by literature curation

Genes (34):
- CEL (carboxyl ester lipase)
- MOGAT1 (monoacylglycerol O-acyltransferase 1)
- APOA1 (apolipoprotein A1)
- PNLIP (pancreatic lipase)
- MOGAT3 (monoacylglycerol O-acyltransferase 3)
- PLB1 (phospholipase B1)
- DGAT1 (diacylglycerol O-acyltransferase 1)
- LIPF (lipase F, gastric type)
- DGAT2 (diacylglycerol O-acyltransferase 2)
- LIPG (lipase G, endothelial type)
- APOE (apolipoprotein E)
- LIPE (lipase E, hormone sensitive type)
- APOA4 (apolipoprotein A4)
- PNLIPRP2 (pancreatic lipase related protein 2 (gene/pseudogene))
- MTTP (microsomal triglyceride transfer protein)
- MGLL (monoglyceride lipase)
- PNLIPRP1 (pancreatic lipase related protein 1)
- CPT2 (carnitine palmitoyltransferase 2)
- LIPC (lipase C, hepatic type)
- CPT1A (carnitine palmitoyltransferase 1A)
- APOC3 (apolipoprotein C3)
- CD36 (CD36 molecule (CD36 blood group))
- SLC27A1 (solute carrier family 27 member 1)
- MOGAT2 (monoacylglycerol O-acyltransferase 2)
- LIPA (lipase A, lysosomal acid type)
- PNPLA4 (patatin like domain 4, phospholipase and triacylglycerol lipase)
- P4HB (prolyl 4-hydroxylase subunit beta)
- CPT1B (carnitine palmitoyltransferase 1B)
- CES1 (carboxylesterase 1)
- APOB (apolipoprotein B)
- CETP (cholesteryl ester transfer protein)
- APOA5 (apolipoprotein A5)
- PNPLA3 (patatin like domain 3, 1-acylglycerol-3-phosphate O-acyltransferase)
- LPL (lipoprotein lipase)
